# nemaline myopathy 5B

Organism: Mus musculus
Source: Alliance of Genome Resources disease annotations
Evidence codes: IEA electronic annotation

A nemaline myopathy that has material basis in autosomal recessive inheritance of a homozygous or compound heterozygous mutation in the TNNT1 gene on chromosome 19q13, with childhood onset.

Associated genes (1):
- Tnnt1 (troponin T1, skeletal, slow): implicated via orthology, IEA based on TNNT1 (Hsa)

Identifier: DOID:0081374
Synonyms: NEM5B; NEMALINE MYOPATHY 5B, AUTOSOMAL RECESSIVE, CHILDHOOD-ONSET
Parent terms: is a autosomal recessive disease; is a nemaline myopathy 5
